# megalencephalic leukoencephalopathy with subcortical cysts

Organism: Mus musculus
Source: Rat Genome Database disease ontology annotations
Evidence codes: IAGP association of genotype and phenotype; ISO sequence orthology

A leukodystorphy characterized by infantile-onset macrocephaly, often with mild neurologic signs at presentation (such as mild motor delay), which worse with time, leading to poor ambulation, falls, ataxia, spasticity, increasing seizures and cognitive decline.

Genes annotated directly (2):
- Mlc1 (megalencephalic leukoencephalopathy with subcortical cysts 1 homolog (human)): ISO from CTD PMID:11254442; ISO from ClinVar PMID:11254442
- Hepacam (hepatocyte cell adhesion molecule): IAGP from MouseDO; ISO from CTD; ISO from ClinVar PMID:25741868

Further genes annotated to more specific terms (2):
Aqp4, Gprc5b

Identifier: DOID:0080315
Synonyms: infantile leukoencephalopathy and megalencephaly; leukoencephalopathy with swelling and a discrepantly mild course; leukoencephalopathy with swelling and cysts; LVM; megalencephalic leukodystrophy megalencephaly-cystic leukodystorphy syndrome; megalencephaly-cystic leukodystrophy
Parent terms: is a leukodystrophy; is a Cysts; is a Hereditary Central Nervous System Demyelinating Diseases
Child terms with annotated genes: megalencephalic leukoencephalopathy with subcortical cysts 1 (2); megalencephalic leukoencephalopathy with subcortical cysts 2B (1); megalencephalic leukoencephalopathy with subcortical cysts 2A (1); Megalencephalic Leukoencephalopathy with Subcortical Cysts 3 (1); Megalencephalic Leukoencephalopathy with Subcortical Cysts 4 (1)
